microRNA set: CTC-444N24.11
Species: Homo sapiens
Database: miEAA, NPInter mature

microRNAs (81):
hsa-miR-493-5p, hsa-miR-520d-5p, hsa-miR-302b-3p, hsa-miR-146b-5p, hsa-miR-93-3p, hsa-miR-195-3p, hsa-miR-3129-5p, hsa-miR-7-2-3p, hsa-miR-373-3p, hsa-miR-503-3p, hsa-miR-379-3p, hsa-miR-381-3p, hsa-miR-335-3p, hsa-miR-146a-3p, hsa-miR-519d-3p, hsa-miR-3529-5p, hsa-miR-371a-3p, hsa-miR-4644, hsa-miR-487a-3p, hsa-miR-142-3p, hsa-miR-29b-2-5p, hsa-miR-31-5p, hsa-miR-613, hsa-miR-151a-3p, hsa-miR-374b-3p,
hsa-miR-15b-5p, hsa-miR-520e-3p, hsa-miR-18a-3p, hsa-miR-199a-5p, hsa-miR-18b-5p, hsa-miR-196b-3p, hsa-miR-154-3p, hsa-miR-340-5p, hsa-miR-506-3p, hsa-miR-5590-3p, hsa-miR-20b-3p, hsa-miR-190a-5p, hsa-miR-155-3p, hsa-miR-103a-2-5p, hsa-miR-367-3p, hsa-miR-33a-3p, hsa-miR-186-3p, hsa-miR-302a-3p, hsa-miR-489-3p, hsa-miR-16-1-3p, hsa-miR-300, hsa-miR-520a-5p, hsa-miR-106b-3p, hsa-miR-409-5p, hsa-miR-424-5p,
hsa-miR-199b-5p, hsa-miR-106a-3p, hsa-miR-185-3p, hsa-miR-520f-3p, hsa-miR-384, hsa-miR-526b-3p, hsa-miR-190b-5p, hsa-miR-296-3p, hsa-miR-495-3p, hsa-miR-9-5p, hsa-miR-140-3p, hsa-miR-4735-5p, hsa-miR-302d-3p, hsa-miR-374a-3p, hsa-miR-130b-3p, hsa-miR-376a-3p, hsa-miR-7153-5p, hsa-miR-543, hsa-miR-488-3p, hsa-miR-372-3p, hsa-miR-5195-3p, hsa-miR-497-3p, hsa-miR-144-3p, hsa-miR-33b-3p, hsa-miR-376b-3p,
hsa-miR-302e, hsa-miR-145-3p, hsa-miR-520b-3p, hsa-miR-6835-3p, hsa-miR-520c-3p, hsa-miR-369-3p
